Organism: Rattus norvegicus
Source: Gene Ontology annotations
Aspect: biological process
Evidence codes: IBA biological aspect of ancestor; IEA electronic annotation; ISO sequence orthology

Genes annotated directly (4):
- Lamp1 (lysosome associated membrane protein 1): involved in, IBA; ISO
- Lamp3 (lysosome associated membrane protein 3): involved in, IBA
- Lamp5 (lysosome associated membrane protein 5): involved in, IBA
- Rab11a (RAB11a, member RAS oncogene family): involved in, IEA; ISO

Genes annotated directly: involved in, ISO (4):
- Csrp3 (cysteine and glycine rich protein 3)
- Tspan17 (tetraspanin 17)
- Tspan10 (tetraspanin 10)
- Ift122 (intraflagellar transport 122)

Further genes annotated to more specific terms (291):
Sec61b, Ddx5, Mtch2, Kpna2l1, Zfand2a, Nup188, Fam53b, Cox18, Timm21, Sgtb, Mmp12, Kcnq3, Pex6, Eif4enif1, Macroh2a2, Glp1r, Nbr1, ENSRNOG00000066262, Wbp2, Arxes2, Vps4a, Tomm20l, Washc1, Prickle1, Tomm40l,
Oxa1l, Grpel2, Stat3, Spcs3, Akirin2, Pex16, Kpna4, Tpr, Sec61a2, Nup153, Pex3, Tsc2, Pom121l2, Get4, Nabp2, Dyrk1a, Spg11, Spdya, Phip, Macf1, Sec61g, Ptpn23, Phb2, 1700009N14Rikl, Kpna6,
Rab7a, Gckr, Nup107, Cbl, Kpna7, Vps28, Ipo13, Stk3, Zfand2b, Mbtps1, Sec61a1, Kpna5, Gpn3, Cdkn1a, Pex39, Snf8, Traf3ip2, Rpain, Ap4m1, Maip1, Pik3r1, Cwh43, Six3, Vps53, Agap3,
Ncoa4, Pex2, Kpna3, Atf2, Nup62cl, Nup160, Timm17a, Lrp2, Pex13, Pttg1ip, Pex5l, Ing1, Pex10, ENSRNOG00000064831, Stk4, Ap3b1, Tomm70, Hspa4, Hspa5, Nup85, Ap3d1, LOC120099767, Lhcgr, Parp1, Ipo9,
Sec63, Lmna, Sort1, Ruvbl2, Spcs2, Srp14, Tram2, Mon1a, Dnlz, Vps41, Pml, Zdhhc15, Srp19, Chmp4b, Kpna1, Grpel1, Bcl3, Hspa8, Bag6, Tmco6, Nedd4, Ran, Vps8, Timm23, Nup98,
Sec13, Clu, Timm44, Fam53c, Snupn, Nfkbia, Appl1, Lrsam1, Kcnq2, Bmal1, Pex1, Nfatc3, Acd, Srp72, Nup155, Drd1, Zfyve16, Grin2a, Hgs, Appl2, Ipo7, Metazoa_SRP, Srp9, Samm50, Nup54,
Hacl1, Sirt6, Timm17b, Golph3, Adar, Pex26, Mtx1, Pik3r4, Gga3, Nr4a1, Gnptab, Eps15, Srpra, Ssr3, Sorl1, Vps37b, Cubn, Neurl1b, E2f3, Nup133, Ubl4a, Cry2, Fgf9, Tmem126a, Ndp,
ENSRNOG00000069417, Igf2r, Rab10, Med1, Ranbp6, Tnpo3, Stam, Man1a1, Hsp90aa1, Get1, Sqstm1, Pex7, Usp9x, Sec61gl2, Lonp2, Mon1b, Pola2, Nutf2, Rn7sl1, Kpna2, Cfl1, Srp14l1, Pex14, Il10ra, Timm50,
Zfand6, Ipo8, Srp68, Mir208b, Vps25, Ranbp2, Gcc2, Trim37, Laptm5, Edem1, Srprb, Spcs1, H1f5, Tert, Vps54, Arxes1, Zfp827, Mtch1, Tnpo2, Bax, Sec62, Ipo5, Moap1, Srp54a, Tomm7,
Tomm40, Tram1l1, Vps37d, Bid, Tomm34, Tomm22, Pex5, Nup62, Rab8b, Pom121, Syk, Vps36, Tp53, Gpn1, Lrwd1, Kpnb1, Nos3, Nup93, Ipo4, Rasl2-9, Nup88, Snx16, Elavl1, Smurf1, Ctcfl1,
Nup50, Nup214, Heatr3, Six2, Nup35, Rab3gap1, Notch1, Ppp3ca, Brca2, Tnpo1, Sprn, Hikeshi, Il33, Irgm, Nutf2l1, Pex12, Tnfaip3, Pot1, Scarb2, Txnip, Lrrk2, Pex19, Vps37c, Neurl3, Herpud1,
Golph3l, Tram1, Sec61gl5, M6pr, Abra, Pam16, Romo1, Rab3gap2, Sgta, Tomm20, Npm1, Lamp2, Macroh2a1, Agt, Lyset, Sec61gl4

GO term: establishment of protein localization to organelle
The directed movement of a protein to a specific location on or in an organelle. Encompasses establishment of localization in the membrane or lumen of a membrane-bounded organelle.
Identifier: GO:0072594
Synonyms: establishment of protein localisation to organelle
Parent terms: is a establishment of protein localization
Child terms with annotated genes: protein import into nucleus (116); endocytic hemoglobin import into cell (2); protein transmembrane import into intracellular organelle (39); protein insertion into mitochondrial membrane (14); ubiquitin-dependent endocytosis (7); establishment of protein localization to chromosome (16); establishment of protein localization to endoplasmic reticulum (51); establishment of protein localization to peroxisome (21); establishment of protein localization to vacuole (47); neurotransmitter receptor transport, plasma membrane to endosome (1); protein targeting to Golgi apparatus (3)
